Organism: Homo sapiens
Source: Harmonizome dataset HMDB Metabolites of Enzymes
Set type: metabolite
Association: protein-metabolite associations by manual literature curation
Measurement: association by literature curation

Genes (34):
- CES1 (carboxylesterase 1)
- MOGAT3 (monoacylglycerol O-acyltransferase 3)
- CETP (cholesteryl ester transfer protein)
- LIPC (lipase C, hepatic type)
- CPT1A (carnitine palmitoyltransferase 1A)
- PNLIP (pancreatic lipase)
- LIPE (lipase E, hormone sensitive type)
- CPT2 (carnitine palmitoyltransferase 2)
- APOA4 (apolipoprotein A4)
- PNLIPRP2 (pancreatic lipase related protein 2 (gene/pseudogene))
- CEL (carboxyl ester lipase)
- LIPG (lipase G, endothelial type)
- APOA5 (apolipoprotein A5)
- PLB1 (phospholipase B1)
- DGAT2 (diacylglycerol O-acyltransferase 2)
- DGAT1 (diacylglycerol O-acyltransferase 1)
- APOE (apolipoprotein E)
- APOB (apolipoprotein B)
- PNLIPRP1 (pancreatic lipase related protein 1)
- CPT1B (carnitine palmitoyltransferase 1B)
- MOGAT2 (monoacylglycerol O-acyltransferase 2)
- LIPF (lipase F, gastric type)
- P4HB (prolyl 4-hydroxylase subunit beta)
- PNPLA4 (patatin like domain 4, phospholipase and triacylglycerol lipase)
- MTTP (microsomal triglyceride transfer protein)
- MOGAT1 (monoacylglycerol O-acyltransferase 1)
- MGLL (monoglyceride lipase)
- SLC27A1 (solute carrier family 27 member 1)
- CD36 (CD36 molecule (CD36 blood group))
- APOC3 (apolipoprotein C3)
- APOA1 (apolipoprotein A1)
- LIPA (lipase A, lysosomal acid type)
- PNPLA3 (patatin like domain 3, 1-acylglycerol-3-phosphate O-acyltransferase)
- LPL (lipoprotein lipase)

Gene set: TG(14:1(9Z)/18:3(9Z,12Z,15Z)/20:2n6)
Link: http://www.hmdb.ca/metabolites/HMDB48263
